# stretch-activated, monoatomic cation-selective, calcium channel activity

Organism: Drosophila melanogaster
Source: Gene Ontology annotations
Aspect: molecular function
Evidence codes: IDA direct assay

Enables the transmembrane transfer of a calcium ion by a channel that opens in response to a mechanical stress in the form of stretching.

Genes annotated directly (1):
- brv1 (brivido-1): enables, IDA (part of detection of mechanical stimulus involved in sensory perception of touch) PMID:29617663

Identifier: GO:0015275
Parent terms: is a calcium channel activity; is a mechanosensitive monoatomic cation channel activity
